# Atf4 (activating transcription factor 4)

Organism: Mus musculus
Source: TransmiR v3, ChIP-seq

Level 1: binding at a predicted promoter (58):
- mmu-let-7f-2
- mmu-mir-101c
- mmu-mir-12180
- mmu-mir-12183
- mmu-mir-12185
- mmu-mir-12201
- mmu-mir-12205
- mmu-mir-138-2
- mmu-mir-143
- mmu-mir-145a
- mmu-mir-147
- mmu-mir-1894
- mmu-mir-1902
- mmu-mir-1932
- mmu-mir-1936
- mmu-mir-1948
- mmu-mir-1962
- mmu-mir-1970b
- mmu-mir-218-1
- mmu-mir-21a
- mmu-mir-29b-2
- mmu-mir-29c
- mmu-mir-3084-2
- mmu-mir-3089
- mmu-mir-3113
- mmu-mir-345
- mmu-mir-3473d
- mmu-mir-486a
- mmu-mir-5107
- mmu-mir-5121
- mmu-mir-5622
- mmu-mir-5623
- mmu-mir-6236
- mmu-mir-6350
- mmu-mir-6367
- mmu-mir-6394
- mmu-mir-6541
- mmu-mir-675
- mmu-mir-686
- mmu-mir-6910
- mmu-mir-6930
- mmu-mir-6937
- mmu-mir-6948
- mmu-mir-6966
- mmu-mir-6977
- mmu-mir-6999
- mmu-mir-7011
- mmu-mir-7026
- mmu-mir-7047
- mmu-mir-7057
- mmu-mir-707
- mmu-mir-708
- mmu-mir-7212
- mmu-mir-760
- mmu-mir-7656
- mmu-mir-8095
- mmu-mir-8098
- mmu-mir-98

Level 2: binding at a promoter supported by high-throughput data (11):
mmu-mir-8101, mmu-mir-3535, mmu-mir-6967-1, mmu-mir-3057, mmu-mir-6967-2, mmu-mir-7064, mmu-mir-6984, mmu-mir-6916, mmu-mir-698, mmu-mir-7048, mmu-mir-7225
